Organism: Xenopus laevis
Source: Gene Ontology annotations
Aspect: biological process
Evidence codes: IEA electronic annotation

Genes annotated directly (1):
- drosha.L (drosha ribonuclease type III L homeolog): acts upstream of or within, IEA

Further genes annotated to more specific terms (12):
tarbp2.S, tarbp2.L, ago2.S, ago2.L, srrt.L, dgcr8.L, lin28a.S, dicer1.L, pus10.S, lin28b.S, dicer1.S, srrt.S

GO term: miRNA processing
A process leading to the generation of a functional miRNA. Includes the cleavage of stem-loop RNA precursors into microRNAs (miRNAs). miRNAs are a class of small RNAs that primarily silence genes by blocking the translation of mRNA transcripts into protein, or by increasing the degradation of non-protein-coding RNA transcripts.
Identifier: GO:0035196
Synonyms: gene silencing by miRNA, production of miRNAs; microRNA biogenesis; microRNA processing; microRNA-mediated gene silencing, production of microRNAs; miRNA maturation; miRNA-mediated gene silencing, production of miRNAs
Parent terms: is a regulatory ncRNA processing
Child terms with annotated genes: primary miRNA processing (4); pre-miRNA processing (9)
